# ca3

Organism: Homo sapiens
Source: Harmonizome dataset GeneRIF Biological Term Annotations
Set type: biological term
Association: gene-biological term associations from literature-supported statements describing functions of genes
Measurement: association by literature curation

carbonic anhydrase III. Carbonic anhydrase III (CAIII) is a member of a multigene family (at least six separate genes are known) that encodes carbonic anhydrase isozymes. These carbonic anhydrases are a class of metalloenzymes that catalyze the reversible hydration of carbon dioxide and are differentially expressed in a number of cell types. The expression of the CA3 gene is strictly tissue specific and present at high levels in skeletal muscle and much lower levels in cardiac and smooth muscle. A proportion of carriers of Duchenne muscle dystrophy have a higher CA3 level than normal. The gene spans 10.3 kb and contains seven exons and six introns. [provided by RefSeq, Oct 2008] (NCBI Entrez Gene Database, 761)

Genes (10):
PSEN1 GRIA2 FOLH1 PTGS2 HTR1A APP BCL11A CA3 GRM3 MAPT
